Organism: Mus musculus
Source: Rat Genome Database disease ontology annotations
Evidence codes: IMP mutant phenotype

Genes annotated directly (1):
- Muc1 (mucin 1, transmembrane): IMP PMID:10359313

Further genes annotated to more specific terms (7):
Col1a1, Cxcl15, H2-M2, H2-Q4, Il10, Il17a, Tnf

Disease: bacterial conjunctivitis
Purulent infections of the conjunctiva by several species of gram-negative, gram-positive, or acid-fast organisms. Some of the more commonly found genera causing conjunctival infections are Haemophilus, Streptococcus, Neisseria, and Chlamydia.
Identifier: DOID:9700
Synonyms: bacterial conjunctivitides; mucopurulent conjunctivitides; Mucopurulent Conjunctivitis; purulent conjunctivitides; purulent conjunctivitis
Parent terms: is a conjunctivitis; is a Bacterial Eye Infections
Child terms with annotated genes: trachoma (7)
